Organism: Homo sapiens
Source: KEA3, Cheng.PPI library
Content: binding partners compiled by Cheng and colleagues

Interacting proteins (43):
PIK3R2, ABL1, WWOX, EREG, TRO, TGFA, ADAM17, ERBB2, CCN2, ABL2, DLG1, HDAC6, ANKS1A, YAP1, ITCH, RNF41, RPS27A, GRIN1, STAT5A, PTPN11, STAT5B, HBEGF, BTC, DLG2, SNTB2,
DLG4, EGFR, NRG4, MUC1, NCK2, GRB2, ANKS1B, SHC1, CRK, NRG1, DLG3, SYK, ERBB3, NRG3, RASA1, NRG2, CD44, CRKL

Kinase: ERBB4 (erb-b2 receptor tyrosine kinase 4)
